mantle zone of r5Ve
Mus musculus (genes given as human orthologs), Harmonizome dataset Allen Brain Atlas Adult Mouse Brain Tissue Gene Expression Profiles

Set type: tissue
Association: gene-tissue associations by differential expression of gene across tissues
Measurement: gene expression by in situ hybridization

High expression (144):
- KCNJ13 (potassium inwardly rectifying channel subfamily J member 13)
- RGP1 (RGP1 partner of RAB6A GEF complex)
- SIGLEC1 (sialic acid binding Ig like lectin 1)
- ST13 (ST13 Hsp70 interacting protein)
- SQSTM1 (sequestosome 1)
- EXOC3L1 (exocyst complex component 3 like 1)
- OSM (oncostatin M)
- FANCM (FA complementation group M)
- SCGB3A1 (secretoglobin family 3A member 1)
- UBE2R2 (ubiquitin conjugating enzyme E2 R2)
- MRPL34 (mitochondrial ribosomal protein L34)
- MRS2 (magnesium transporter MRS2)
- MS4A5 (membrane spanning 4-domains A5)
- ZBTB18 (zinc finger and BTB domain containing 18)
- MRPL20 (mitochondrial ribosomal protein L20)
- BPIFC (BPI fold containing family C)
- FOXR1 (forkhead box R1)
- NEK9 (NIMA related kinase 9)
- GLS2 (glutaminase 2)
- DDX52 (DExD-box helicase 52)
- PYROXD1 (pyridine nucleotide-disulphide oxidoreductase domain 1)
- PTRHD1 (peptidyl-tRNA hydrolase domain containing 1)
- OSBPL7 (oxysterol binding protein like 7)
- ACO2 (aconitase 2)
- TMEM169 (transmembrane protein 169)
- KRT73 (keratin 73)
- LRPPRC (leucine rich pentatricopeptide repeat containing)
- SALL4 (spalt like transcription factor 4)
- CC2D1B (coiled-coil and C2 domain containing 1B)
- FBXL8 (F-box and leucine rich repeat protein 8)
- CCDC174 (coiled-coil domain containing 174)
- MVB12B (multivesicular body subunit 12B)
- MPC2 (mitochondrial pyruvate carrier 2)
- MRPS10 (mitochondrial ribosomal protein S10)
- RECQL4 (RecQ like helicase 4)
- FUT9 (fucosyltransferase 9)
- MMP2 (matrix metallopeptidase 2)
- CFAP96 (cilia and flagella associated protein 96)
- ASB14 (ankyrin repeat and SOCS box containing 14)
- ZNF398 (zinc finger protein 398)
- PRSS58 (serine protease 58)
- TCAIM (T cell activation inhibitor, mitochondrial)
- GGA3 (golgi associated, gamma adaptin ear containing, ARF binding protein 3)
- OGDH (oxoglutarate dehydrogenase)
- VAMP8 (vesicle associated membrane protein 8)
- IGSF23 (immunoglobulin superfamily member 23)
- RPP14 (ribonuclease P/MRP subunit p14)
- PCOLCE2 (procollagen C-endopeptidase enhancer 2)
- CST3 (cystatin C)
- TRIM72 (tripartite motif containing 72)
- MGMT (O-6-methylguanine-DNA methyltransferase)
- OGDHL (oxoglutarate dehydrogenase L)
- USP8 (ubiquitin specific peptidase 8)
- SAA2-SAA4 (SAA2-SAA4 readthrough)
- FKBP2 (FKBP prolyl isomerase 2)
- ATG2A (autophagy related 2A)
- KIF3B (kinesin family member 3B)
- MRPS9 (mitochondrial ribosomal protein S9)
- LRRC3C (leucine rich repeat containing 3C)
- RNASEH1 (ribonuclease H1)
- MVB12A (multivesicular body subunit 12A)
- CCDC42 (coiled-coil domain containing 42)
- SLC16A1 (solute carrier family 16 member 1)
- MECR (mitochondrial trans-2-enoyl-CoA reductase)
- SCARF2 (scavenger receptor class F member 2)
- RASSF4 (Ras association domain family member 4)
- RXFP4 (relaxin family peptide/INSL5 receptor 4)
- PREP (prolyl endopeptidase)
- BRS3 (bombesin receptor subtype 3)
- AZGP1 (alpha-2-glycoprotein 1, zinc-binding)
- TRMU (tRNA mitochondrial 2-thiouridylase)
- DUSP28 (dual specificity phosphatase 28)
- DNAJC18 (DnaJ heat shock protein family (Hsp40) member C18)
- EIF2A (eukaryotic translation initiation factor 2A)
- SMIM19 (small integral membrane protein 19)
- PKN3 (protein kinase N3)
- HELQ (helicase, POLQ like)
- ZNF597 (zinc finger protein 597)
- NAALAD2 (N-acetylated alpha-linked acidic dipeptidase 2)
- FKBP7 (FKBP prolyl isomerase 7)
- NDUFB8 (NADH:ubiquinone oxidoreductase subunit B8)
- MAP2K7 (mitogen-activated protein kinase kinase 7)
- SIGLEC8 (sialic acid binding Ig like lectin 8)
- AQP1 (aquaporin 1 (Colton blood group))
- TRPM7 (transient receptor potential cation channel subfamily M member 7)
- CPEB3 (cytoplasmic polyadenylation element binding protein 3)
- DDX49 (DEAD-box helicase 49)
- ODF1 (outer dense fiber of sperm tails 1)
- STARD9 (StAR related lipid transfer domain containing 9)
- VDAC1 (voltage dependent anion channel 1)
- KCND1 (potassium voltage-gated channel subfamily D member 1)
- SLC60A2 (solute carrier family 60 member 2)
- SLC31A1 (solute carrier family 31 member 1)
- PTGER1 (prostaglandin E receptor 1)
- LPCAT2 (lysophosphatidylcholine acyltransferase 2)
- FOLR1 (folate receptor alpha)
- PRMT9 (protein arginine methyltransferase 9)
- MREG (melanoregulin)
- TFDP2 (transcription factor Dp-2)
- NDUFA9 (NADH:ubiquinone oxidoreductase subunit A9)
- GPX2 (glutathione peroxidase 2)
- ACOT4 (acyl-CoA thioesterase 4)
- SLC22A15 (solute carrier family 22 member 15)
- PRXL2A (peroxiredoxin like 2A)
- PLEKHN1 (pleckstrin homology domain containing N1)
- ESRRG (estrogen related receptor gamma)
- SUSD1 (sushi domain containing 1)
- UQCR10 (ubiquinol-cytochrome c reductase, complex III subunit X)
- DMGDH (dimethylglycine dehydrogenase)
- KCNJ10 (potassium inwardly rectifying channel subfamily J member 10)
- OTOP2 (otopetrin 2)
- BLOC1S5 (biogenesis of lysosomal organelles complex 1 subunit 5)
- STEAP1 (STEAP family member 1)
- ACAD9 (acyl-CoA dehydrogenase family member 9)
- FNDC5 (fibronectin type III domain containing 5)
- MAP3K4 (mitogen-activated protein kinase kinase kinase 4)
- NIBAN2 (niban apoptosis regulator 2)
- PDE12 (phosphodiesterase 12)
- RIC3 (RIC3 acetylcholine receptor chaperone)
- IGFBP2 (insulin like growth factor binding protein 2)
- TEKT5 (tektin 5)
- C1QBP (complement C1q binding protein)
- C4orf51 (chromosome 4 open reading frame 51)
- KIF2B (kinesin family member 2B)
- GIMAP1-GIMAP5 (GIMAP1-GIMAP5 readthrough)
- DMXL1 (Dmx like 1)
- UQCR11 (ubiquinol-cytochrome c reductase, complex III subunit XI)
- CYP7A1 (cytochrome P450 family 7 subfamily A member 1)
- SMAD6 (SMAD family member 6)
- IL1A (interleukin 1 alpha)
- ZNF326 (zinc finger protein 326)
- KIFC3 (kinesin family member C3)
- TCAF2 (TRPM8 channel associated factor 2)
- CORO6 (coronin 6)
- CHCHD7 (coiled-coil-helix-coiled-coil-helix domain containing 7)
- NPB (neuropeptide B)
- INSR (insulin receptor)
- NDUFA10 (NADH:ubiquinone oxidoreductase subunit A10)
- TMEM232 (transmembrane protein 232)
- C3orf62 (chromosome 3 open reading frame 62)
- CCDC38 (coiled-coil domain containing 38)
- CLDN1 (claudin 1)
- S1PR2 (sphingosine-1-phosphate receptor 2)
- HADHB (hydroxyacyl-CoA dehydrogenase trifunctional multienzyme complex subunit beta)

Low expression (153):
RAMP1 PRKCA VAX1 PPEF2 CERCAM NUPR1 SLC33A2 MAB21L3 OPN1LW DGKG PCDHA2 DAB1 UQCRQ DNASE1 TAF12 SPINDOC CATSPERG CDPF1 RNASE10 TREM1 SECTM1 PLOD2 CRY2 NAA35 EPHA7
FGD6 TSPAN10 SLC25A38 GDF2 CRLS1 PCDH18 CCSAP CST11 SLC14A2 SOX6 MICAL1 SPINK1 CCDC27 POLR3H CCDC125 RHCG CDC25C OPLAH SLC6A6 MARCHF1 LIX1 MPO RNASE13 MYOCD ADRA2B
PELI1 FANCB LRRC3B CXCL13 FBXW4 HSD17B6 UBE2G2 FREY1 CBX2 DHFR PDILT CD300C SERPINB13 CIDEA CALHM5 PTPRU LLGL2 PCSK1 TDP1 CGA SPINT1 UQCC4 NXPH2 RASL11A PUM1
ARG2 SERPINI2 CYB561D1 NARS2 POU5F1 GNAO1 ARID1B FGG BPIFB3 DLX6 AKNAD1 TBX6 GNAT2 EXTL3 DAPK2 CRIP1 MPZL1 SELENOK WIF1 DNASE1L3 SYTL4 SRPX2 SLC2A4 CRADD OSGEP
KCNQ5 PDLIM5 CPA5 PLB1 NT5C2 HERC1 CIAO3 SPIC SLC36A2 PXK AADAC ATP11B CFI SCN2A RNF2 KRI1 CDH16 AMN SLC12A7 PRRT4 RAB5C VSIR CYP17A1 TGFB1I1 SGCZ
EXOC6 TENM4 RRAS ENOX1 DCTN6 GHRHR CNIH3 PRKG2 MAS1 SYT6 MTMR9 WDR25 PRDM1 RASL10A GDA UNC5D SLTM P2RX3 DCLRE1B TXNDC11 CRYL1 NIPAL2 MCM3 SH3GL3 YIPF5
VAMP2 LHX6 OR8H1
